Organism: Homo sapiens
Source: DisGeNET, curated associations
Class: Disease or Syndrome

Associated genes (5):
- AHI1 (Abelson helper integration site 1): score 0.30; ORPHANET; 1 papers
- MKS1 (MKS transition zone complex subunit 1): score 0.30; ORPHANET; 1 papers
- INPP5E (inositol polyphosphate-5-phosphatase E): score 0.30; ORPHANET; 2 papers
- CEP41 (centrosomal protein 41): score 0.30; ORPHANET; 1 papers
- CEP120 (centrosomal protein 120): score 0.30; ORPHANET; 1 papers

Disease: Joubert syndrome with ocular defect
UMLS: C4274118
